Angiofibromas
Homo sapiens, Human Phenotype Ontology gene annotations

Angiofibroma consist of many often dilated vessels.

Identifier: HP:0010615
Parent terms: is a Fibroma
Child terms with annotated genes: Adenoma sebaceum (18)

Genes with this phenotype in their diseases (10):
- TSC1 (TSC complex subunit 1): Tuberous sclerosis complex (ORPHA:805, frequent); tuberous sclerosis 1 (OMIM:191100, 4/5)
- IFNG (interferon gamma): tuberous sclerosis 2 (OMIM:613254, 99/128); Tuberous sclerosis complex (ORPHA:805, frequent)
- SUFU (SUFU negative regulator of hedgehog signaling): basal cell nevus syndrome 2 (OMIM:620343, 1/2)
- CDKN2B (cyclin dependent kinase inhibitor 2B): Multiple endocrine neoplasia type 1 (ORPHA:652, very frequent)
- FLCN (folliculin): Birt-Hogg-Dubé syndrome (ORPHA:122, occasional)
- MEN1 (menin 1): Multiple endocrine neoplasia type 1 (ORPHA:652, very frequent)
- TSC2 (TSC complex subunit 2): tuberous sclerosis 2 (OMIM:613254, 99/128); Tuberous sclerosis complex (ORPHA:805, frequent)
- CDKN1B (cyclin dependent kinase inhibitor 1B): Multiple endocrine neoplasia type 1 (ORPHA:652, very frequent); Multiple endocrine neoplasia type 4 (ORPHA:276152, frequent)
- APC (APC regulator of Wnt signaling pathway): Familial adenomatous polyposis (ORPHA:733, occasional)
- PRDM10 (PR/SET domain 10): Birt-Hogg-Dubé syndrome (ORPHA:122, occasional)

Further genes annotated to more specific terms (14):
- EPCAM (epithelial cell adhesion molecule)
- PIK3CA (phosphatidylinositol-4,5-bisphosphate 3-kinase catalytic subunit alpha)
- PMS1 (PMS1 homolog 1, mismatch repair system component)
- KRAS (KRas proto-oncogene, GTPase)
- PMS2 (PMS1 homolog 2, mismatch repair system component)
- MSH2 (mutS homolog 2)
- TGFBR2 (transforming growth factor beta receptor 2)
- MLH1 (mutL homolog 1)
- PTEN (phosphatase and tensin homolog)
- MSH6 (mutS homolog 6)
- HRAS (HRas proto-oncogene, GTPase)
- NRAS (NRAS proto-oncogene, GTPase)
- PLCD1 (phospholipase C delta 1)
- KRT17 (keratin 17)
